AP-type membrane coat adaptor complex
Canis lupus familiaris, Gene Ontology annotations

Any of several heterotetrameric complexes that link clathrin (or another coat-forming molecule, as hypothesized for AP-3 and AP-4) to a membrane surface; they are found on coated pits and coated vesicles, and mediate sorting of cargo proteins into vesicles. Each AP complex contains two large (a beta and one of either an alpha, gamma, delta, or epsilon) subunits (110-130 kDa), a medium (mu) subunit (approximately 50 kDa), and a small (sigma) subunit (15-20 kDa).

Identifier: GO:0030119
Parent terms: is a membrane protein complex; part of membrane coat
Child terms with annotated genes: AP-3 adaptor complex (9); AP-4 adaptor complex (4); clathrin adaptor complex (28); AP-5 adaptor complex (1)
Aspect: cellular component
Evidence codes: IBA biological aspect of ancestor; IEA electronic annotation

Genes annotated directly (3):
- AP5B1 (adaptor related protein complex 5 subunit beta 1): part of, IBA; IEA
- AP5M1 (adaptor related protein complex 5 subunit mu 1): part of, IEA
- AP5S1 (adaptor related protein complex 5 subunit sigma 1): part of, IEA; IBA

Further genes annotated to more specific terms (36):
- AFTPH (aftiphilin)
- AP1B1 (adaptor related protein complex 1 subunit beta 1)
- AP1G2 (adaptor related protein complex 1 subunit gamma 2)
- AP1M1 (adaptor related protein complex 1 subunit mu 1)
- AP1M2 (adaptor related protein complex 1 subunit mu 2)
- AP1S1 (adaptor related protein complex 1 subunit sigma 1)
- AP1S2 (adaptor related protein complex 1 subunit sigma 2)
- AP2A1 (adaptor related protein complex 2 subunit alpha 1)
- AP2A2 (adaptor related protein complex 2 subunit alpha 2)
- AP2B1 (adaptor related protein complex 2 subunit beta 1)
- AP2M1 (adaptor related protein complex 2 subunit mu 1)
- AP3B1 (adaptor related protein complex 3 subunit beta 1)
- AP3B2 (adaptor related protein complex 3 subunit beta 2)
- AP3D1 (adaptor related protein complex 3 subunit delta 1)
- AP3M1 (adaptor related protein complex 3 subunit mu 1)
- AP3M2 (adaptor related protein complex 3 subunit mu 2)
- AP3S1 (adaptor related protein complex 3 subunit sigma 1)
- AP3S2 (adaptor related protein complex 3 subunit sigma 2)
- AP4B1 (adaptor related protein complex 4 subunit beta 1)
- AP4E1 (adaptor related protein complex 4 subunit epsilon 1)
- AP4M1 (adaptor related protein complex 4 subunit mu 1)
- AP4S1 (adaptor related protein complex 4 subunit sigma 1)
- AP5Z1 (adaptor related protein complex 5 subunit zeta 1)
- ARCN1 (archain 1)
- CLBA1 (clathrin binding box of aftiphilin containing 1)
- FCHO1 (FCH and mu domain containing endocytic adaptor 1)
- FCHO2 (FCH and mu domain containing endocytic adaptor 2)
- LOC119868747 (AP-1 complex subunit sigma-2-like)
- PHLPP2 (PH domain and leucine rich repeat protein phosphatase 2)
- SGIP1 (SH3GL interacting endocytic adaptor 1)
- SLC18A3 (solute carrier family 18 member A3)
- STON1 (stonin 1)
- STON2 (stonin 2)
- TBC1D5 (TBC1 domain family member 5)
- VPS11 (VPS11 core subunit of CORVET and HOPS complexes)
- VPS33A (VPS33A core subunit of CORVET and HOPS complexes)
